Organism: Rattus norvegicus
Source: Gene Ontology annotations
Aspect: molecular function
Evidence codes: IBA biological aspect of ancestor; IDA direct assay; IEA electronic annotation; IPI physical interaction; ISO sequence orthology; TAS traceable author statement

Genes annotated directly (17):
- Anks1b (ankyrin repeat and sterile alpha motif domain containing 1B): enables, IBA; ISO
- Cdk5 (cyclin-dependent kinase 5): enables, IPI with Epha4 PMID:17143272
- Cdk5r1 (cyclin-dependent kinase 5 regulatory subunit 1): enables, IPI with Epha4 PMID:17143272
- Chn1 (chimerin 1): enables, IBA; ISO
- Efna1: enables, TAS PMID:12615978; IEA; IBA; ISO
- Efna2: enables, TAS PMID:10792438; IEA; IBA; ISO
- Efna3: enables, TAS PMID:10954848; IEA; ISO
- Efna4: enables, IEA; IBA; ISO
- Efna5: enables, IDA PMID:7748564; IEA; IBA; ISO
- Efnb1: enables, TAS PMID:12139920; IEA; IBA; ISO
- Efnb2: enables, IEA
- Efnb3: enables, TAS PMID:12963092; IBA; ISO
- Epha4: enables, IDA PMID:10366629
- Epha7: enables, IDA PMID:10366629
- Nck1 (NCK adaptor protein 1): enables, IBA; IEA; ISO
- Pick1 (protein interacting with PRKCA 1): enables, TAS PMID:15774468
- Sdcbp (syndecan binding protein): enables, IPI with RGD:732959 PMID:11152476

Genes annotated directly: enables, ISO (8):
App, Grb2, Ngef, Pik3cg, Shc1, Sipa1l1, Src, Tiam1

Genes annotated directly: enables, IEA; ISO (7):
Abl1, Anks1a, Aqp1, Cbl, Fyn, Lyn, Ptpn1

GO term: ephrin receptor binding
Binding to an ephrin receptor.
Identifier: GO:0046875
Synonyms: Eph receptor binding
Parent terms: is a signaling receptor binding
